Organism: Homo sapiens
Source: MSigDB 2026.2.Hs, GO biological process

Members (34):
FES, MYC, CDK6, IL34, CSF1R, BMP4, CD74, CSF1, MYH9, APCS, PDE2A, PDE1B, MIR125B1, ACIN1, FOXP1, IL31RA, HLA-DRB1, IL1R2, PIR, VEGFA, IL1RAP, THOC5, CD4, HOXA7, MT1G,
CTNNBIP1, IRF7, IL1A, DCSTAMP, RXRA, IL1B, PPARG, IFI16, ZFP36L1

Gene set: GOBP_MONOCYTE_DIFFERENTIATION
monocyte differentiation
Exact source: GO:0030224
